# Golgi to plasma membrane protein transport (GO:0043001)

Organism: Caenorhabditis elegans
Source: WormEnrichr library Coexpression Predicted GO Biological Process 2018
Set type: genes predicted for the term from their co-expression with genes already linked to it

Genes (137):
- acl-9 (Phospholipid/glycerol acyltransferase domain-containing protein)
- air-1 (Aurora kinase)
- aos-1 (SUMO-activating enzyme subunit aos-1)
- ari-1.4 (Ariadne domain-containing protein;RBR-type E3 ubiquitin transferase)
- arl-8 (ADP-ribosylation factor-like protein 8B)
- arv-1 (Protein ARV)
- atg-5 (Autophagy-related protein 5)
- atx-3 (Ataxin-3 homolog)
- bath-41 (BTB and MATH domain-containing protein 41)
- bath-42 (BTB and MATH domain-containing protein 42)
- bir-1 (Chromosomal passenger complex protein bir-1)
- blos-1 (Biogenesis of lysosome-related organelles complex 1 subunit 1)
- blos-4 (Biogenesis of lysosome-related organelles complex 1 subunit 4)
- bud-31 (Protein BUD31 homolog)
- C04B4.2 (EF-hand domain-containing protein)
- C07H6.2 (E3 ubiquitin-protein ligase PPP1R11)
- C30B5.2 (Vacuolar protein sorting-associated protein 55 homolog)
- C34D4.4 (putative Golgi apparatus membrane protein-like protein C34D4.4)
- C47E12.2 (ADP/ATP translocase)
- ccnk-1 (Cyclin-like domain-containing protein)
- ccz-1 (Vacuolar fusion protein CCZ1 homolog)
- cdd-2 (Cytidine deaminase)
- cdk-7 (Cyclin-dependent kinase 7)
- ced-2 (Cell death abnormality protein 2;SH3 domain-containing protein)
- ced-4 (Cell death protein 4)
- cfap-20 (Cilia- and flagella-associated protein 20)
- cfim-1 (Cleavage and polyadenylation specificity factor subunit 5)
- cic-1 (Cyclin-C)
- cpna-3 (VWFA domain-containing protein)
- cpsf-4 (Cleavage and polyadenylation specificity factor subunit 4)
- cup-15 (Coelomocyte uptake defective protein 15)
- cutc-1 (Copper homeostasis protein cutC homolog)
- cyb-2.1 (G2/mitotic-specific cyclin-B)
- cyb-2.2 (Cyclin N-terminal domain-containing protein)
- cyn-10 (Peptidyl-prolyl cis-trans isomerase 10)
- cyy-1 (Cyclin-Y)
- daf-18 (Phosphatidylinositol 3,4,5-trisphosphate 3-phosphatase and dual-specificity protein phosphatase daf-18)
- dhfr-1 (Putative dihydrofolate reductase)
- dscc-1 (Sister chromatid cohesion protein DCC1)
- dvc-1 (DNA-dependent metalloprotease dvc-1)
- eipr-1 (EARP-interacting protein 1)
- exos-3 (Exosome complex component RRP40)
- fath-1 (Fatty acid 2-hydroxylase)
- fem-2 (Protein phosphatase fem-2)
- fem-3 (Sex-determination protein fem-3)
- frh-1 (Frataxin, mitochondrial)
- fsn-1 (F-box/SPRY domain-containing protein 1)
- gfl-1 (YEATS domain-containing protein)
- gld-3 (Defective in germ line development protein 3)
- gna-2 (glucosamine-phosphate N-acetyltransferase)
- gpd-1 (Glyceraldehyde-3-phosphate dehydrogenase 1)
- gtf-2H3 (General transcription factor IIH subunit 3)
- hop-1 (Presenilin hop-1)
- hpr-17 (uncharacterized protein)
- hrdl-1 (E3 ubiquitin-protein ligase hrd-like protein 1)
- hsb-1 (Heat shock factor-binding protein 1)
- idi-1 (isopentenyl-diphosphate Delta-isomerase)
- inx-14 (Innexin-14)
- inx-22 (Innexin)
- lcmt-1 (Leucine carboxyl methyltransferase 1)
- let-49 (Mediator of RNA polymerase II transcription subunit 7)
- lgg-3 (Ubiquitin-like protein atg-12)
- lsm-1 (U6 snRNA-associated Sm-like protein LSm1)
- marc-3 (E3 ubiquitin-protein ligase marc-3)
- mdt-10 (Mediator of RNA polymerase II transcription subunit 10)
- mdt-20 (Mediator of RNA polymerase II transcription subunit 20)
- mdt-8 (Mediator of RNA polymerase II transcription subunit 8)
- meg-1 (Protein meg-1)
- mei-1 (Meiotic spindle formation protein mei-1)
- mel-26 (Protein maternal effect lethal 26;Protein roadkill)
- mex-5 (Zinc finger protein mex-5)
- mex-6 (Zinc finger protein mex-6)
- mif-3 (MIF-like protein mif-3)
- mig-5 (Segment polarity protein dishevelled homolog mig-5)
- mom-2 (Protein mom-2)
- mrg-1 (Mortality factor related protein 1)
- mutd-1 (Biogenesis of lysosome-related organelles complex 1 subunit 5)
- mvb-12 (Multivesicular body subunit 12A)
- nfyc-1 (Nuclear transcription factor Y subunit nfyc-1)
- npp-18 (Nucleoporin SEH1)
- npp-22 (Nucleoporin ndc-1)
- nxf-2 (Nuclear RNA export factor 2)
- nxt-1 (NTF2-related export protein)
- nyn-2 (Zc3h12a-like Ribonuclease NYN domain-containing protein)
- oma-2 (CCCH-type zinc finger protein oma-2)
- ooc-3 (Chloride channel CLIC-like protein 1)
- pak-2 (Serine/threonine-protein kinase pak-2)
- pal-1 (Homeobox protein pal-1)
- pbs-2 (Proteasome subunit beta)
- pbs-4 (Proteasome subunit beta type-2)
- pbs-7 (Proteasome subunit beta)
- pgap-2 (Post-GPI attachment to proteins factor 2)
- pgm-3 (Phosphoacetylglucosamine mutase)
- pie-1 (Pharynx and intestine in excess protein 1)
- pmlr-1 (FHA domain-containing protein)
- pos-1 (RNA-binding protein pos-1)
- pqn-51 (Prion-like-(Q/N-rich)-domain-bearing protein)
- prel-1 (PRELI/MSF1 domain-containing protein)
- psf-1 (putative DNA replication complex GINS protein PSF1)
- psf-2 (putative DNA replication complex GINS protein PSF2)
- puf-6 (Pumilio domain-containing protein 6)
- pzf-1 (Paired zinc finger protein 1)
- ran-1 (GTP-binding nuclear protein ran-1)
- rfc-3 (Replication factor C subunit 3)
- rnf-5 (E3 ubiquitin ligase rnf-5;RING finger protein 5;RING-type E3 ubiquitin transferase)
- rnp-1 (RNA-binding protein rnp-1)
- rpn-7 (26S proteasome non-ATPase regulatory subunit 6)
- rpt-1 (26S proteasome regulatory subunit 7)
- sftb-6 (Splicing factor 3B subunit 6-like protein)
- snap-1 (Alpha-soluble NSF attachment protein;C2H2-type domain-containing protein)
- snpc-1.2 (SNAPc (Small Nuclear RNA Activating Complex) homolog)
- snpn-1 (SNAPIN protein homolog)
- spcs-2 (Signal peptidase complex subunit 2)
- spn-4 (RRM domain-containing protein)
- spr-2 (Suppressor of presenilin-2)
- sqv-7 (UDP-sugar transporter sqv-7)
- srdf-3 (Polyprenal reductase)
- ssup-72 (RNA polymerase II subunit A C-terminal domain phosphatase ssup-72)
- sut-6 (FHA domain-containing protein)
- swah-1 (ANK_REP_REGION domain-containing protein)
- swd-2.2 (WD_REPEATS_REGION domain-containing protein)
- sws-1 (SWIM-type domain-containing protein)
- T13F2.2 (Putative RNA polymerase II transcriptional coactivator)
- taf-10 (Transcription initiation factor TFIID subunit 10)
- taf-11.3 (Transcription initiation factor TFIID subunit 11)
- tbp-1 (TATA-box-binding protein)
- tdpt-1 (5'-tyrosyl-DNA phosphodiesterase)
- trpp-4 (Trafficking protein particle complex subunit)
- tsp-12 (Tetraspanin-12)
- ubc-9 (SUMO-conjugating enzyme UBC9)
- usp-46 (Ubiquitin carboxyl-terminal hydrolase 46)
- vhl-1 (von Hippel-Lindau tumor suppressor homolog)
- Y57G11C.33 (Ras modification protein ERF4)
- zhit-1 (HIT-type domain-containing protein)
- zipt-11 (Zinc transporter ZIP11)
- ztf-8 (C2H2-type domain-containing protein)
- zyg-11 (Early embryogenesis protein zyg-11)
